GO term: nucleoside phosphate metabolic process
Species: Danio rerio
Database: Gene Ontology annotations
Description: The chemical reactions and pathways involving any phosphorylated nucleoside.
Identifier: GO:0006753
Synonyms: nucleoside phosphate metabolism
Parent terms: is a organophosphate metabolic process; is a nucleobase-containing small molecule metabolic process
Child terms with annotated genes: acyl-CoA metabolic process (31); nucleotide metabolic process (177); nucleoside monophosphate metabolic process (39); nucleoside diphosphate metabolic process (38); purine nucleoside triphosphate metabolic process (55); pyrimidine nucleoside triphosphate metabolic process (20); nucleotide-sugar metabolic process (20); coenzyme A metabolic process (8); nucleoside bisphosphate metabolic process (1); nucleoside phosphate catabolic process (52); nucleoside phosphate biosynthetic process (136)
Aspect: biological process
Evidence codes: IEA electronic annotation

Genes annotated directly (1):
- nme2b.1 (NME/NM23 nucleoside diphosphate kinase 2b, tandem duplicate 1): involved in, IEA

Further genes annotated to more specific terms (238):
acaca, acacb, aclya, aclyb, acot11a, acot11b, acot16, acot17, acot18, acot20, acot21, acot22, acot23, acot7, acot9.1, acsl3a, acsl5, acss1, acss2, acss2l, ada, adcy1b, adcy2a, adcy2b, adcy3a,
adcy3b, adcy5, adcy6a, adcy6b, adcy7, adcy9a, adcy9b, adpgk2, adsl, adss1, adss2, adss2l, afmid, ak1, ak2, ak3, ak9, aldob, aldoca, aldocb, ampd2a, ampd2b, ampd3a, aspdh, atp5f1c,
atp5f1e, atp5mf, atp6v1ab, becn1, cad, ccdc18, cdaa, cdadc1, cmah, cmpk1, cmpk2, cnp, ctps1a, ctps1b, dcakd, dck, dguok, dnph1, dtymk, elovl1b, elovl6, elovl7a, eno1a, eno4, entpd2a.2,
entpd2b, entpd4, entpd5a, entpd8, exosc2, fcsk, fitm2, flad1, fpgt, g6pd, gapdh, gc2, gck, gfus.3, gmds, gmppaa, gmppab, gmppb, gmps, gne, gpia, gpib, gucy1a2, gucy1b2, gucy2ca,
gucy2cb, gucy2d, gucy2f, gucy2g, guk1a, h6pd, haao, hddc2, hkdc1, hmgcra, hmgcrb, hmgcs1, impdh1a, impdh1b, impdh2, insra, itpa, kmo, kynu, mdh1aa, mdh1b, mrpl24, mt-atp8, mvda, nadk2,
nampt1, nampt2, nampt3.1, nampt3.2, nampt4.1, naprt, naxd, naxe, nme2a, nme3, nme4, nme5, nme6, nme7, nme9, nmnat1, nmnat2, nmnat3, nppa, nppb, nppc, npr1a, npr1b, npr2, nt5c1aa,
nt5c1ab, nt5c1bb, nt5c2a, nt5c2b, nt5e, nudt1, nudt15, nudt17, nudt18, nudt3b, nudt4a, nudt7, opa1, paics, pank1a, pank2, pank4, papss2b, parga, pargl, pde2a, pde4a, pde4bb, pde8b, pde9ac,
pdha1a, pdha1b, pdhx, pfas, pfkla, pfklb, pfkmb, pfkpa, pfkpb, pgam1b, pgd, pgls, pkma, pkmb, pmm1, pnp6, ppcdc, prpsap1, prtfdc1a, ran, rfk, rrm1, samhd1a, sarm1, shpk,
si:cabz01112025.1, si:ch211-132f19.7, si:ch211-140m22.7, si:ch211-243j20.2, si:ch73-236c18.8, si:ch73-236c18.9, si:dkey-206f10.1, si:dkey-219c10.4, si:dkey-21c1.4, si:dkey-22n8.3, si:dkey-261j15.2, si:dkey-37g12.1, si:dkey-97m3.1, slc25a13, slc25a22a, slc25a22b, suclg2, tgds, tk2, tkta, tpi1a, tpi1b, uap1, uap1l1, uck1,
uck2a, uck2b, uckl1a, uckl1b, uggt1, uggt2, ugp2a, ugp2b, umps, upp1, uxs1, wu:fc97h11, zgc:103586
